# Asphyxia

Organism: Rattus norvegicus
Source: Rat Genome Database disease ontology annotations
Evidence codes: IDA direct assay; IEP expression pattern; ISO sequence orthology

A pathological condition caused by lack of oxygen, manifested in impending or actual cessation of life.

Genes annotated directly (4):
- Hif1a (hypoxia inducible factor 1 subunit alpha): IEP PMID:17285858
- Ift80 (intraflagellar transport 80): ISO from CTD PMID:17468754
- Jun (Jun proto-oncogene, AP-1 transcription factor subunit): ISO PMID:18620825
- Sox4 (SRY-box transcription factor 4): IDA PMID:12011571

Further genes annotated to more specific terms (21):
- Osbp (oxysterol binding protein)
- Gpx3 (glutathione peroxidase 3)
- Psen1 (presenilin 1)
- Col1a1 (collagen type I alpha 1 chain)
- Sod1 (superoxide dismutase 1)
- Hnrnpk (heterogeneous nuclear ribonucleoprotein K)
- Psen2 (presenilin 2)
- Ptgs2 (prostaglandin-endoperoxide synthase 2)
- Pdia3 (protein disulfide isomerase family A, member 3)
- Sod2 (superoxide dismutase 2)
- Xrcc1 (X-ray repair cross complementing 1)
- Htra2 (HtrA serine peptidase 2)
- Gstt1 (glutathione S-transferase theta 1)
- Ercc2 (ERCC excision repair 2, TFIIH core complex helicase subunit)
- Gstm1 (glutathione S-transferase mu 1)
- Ercc3 (ERCC excision repair 3, TFIIH core complex helicase subunit)
- Cers1 (ceramide synthase 1)
- Cert1 (ceramide transporter 1)
- Map2 (microtubule-associated protein 2)
- S100b (S100 calcium binding protein B)
- Cat (catalase)

Identifier: DOID:9001041
Synonyms: Asphyxias; Suffocation; Suffocations
Parent terms: is a Death; is a Wounds and Injuries
Child terms with annotated genes: asphyxia neonatorum (21)
